Organism: Homo sapiens
Source: ChEA3 tissue library, muscle
Content: genes co-expressed with the factor in samples of this tissue

Co-expressed genes (300):
RAPSN, DOK7, MTSS2, TTC9, HES6, TTC24, RAPGEF1, LFNG, CDH15, HEYL, ITGA7, CTD-2195M15.1, RASSF4, LSP1, MYOG, MYMK, CEACAM16, ZNF668, INPPL1, SHF, TAMALIN, VAMP5, MRAS, SNTB1, IFFO1,
AZIN2, AIF1L, CCNY, CH507-42P11.2, UTS2R, TAS1R1, ADGRA1, FOLR1, PSD2, CORO7, KRT80, KCNH1, PPP1R14B, RAB15, THSD1, LZTS1, ITGA6, BCAS1, CDK5R1, PKP1, GPR153, ARNT2, TUBA1A, PLEKHG5, ABLIM3,
AC010878.3, LCE3A, CHRNA1, SIX2, CYRIA, SHISA2, MPRIP, MEGF10, KCNA10, SYT8, CD82, PURB, FADS3, CHRNB1, DMPK, CCDC54, CARD10, TSPAN33, DCLK1, VASH2, CTDSPL, PLIN3, CHRD, HHAT, MMP11,
TMEM108, TGFBRAP1, JPT1, PNPLA3, MAPRE3, F13A1, SLC44A2, PACSIN1, CDH13, TEAD4, INPP5K, SCCPDH, DMBT1, MAP3K7CL, JAM2, DOK3, RNF11, CDK18, SETD7, C6orf15, MYBPH, KLF5, ADORA1, AQP3, PIPOX,
SYT6, DLL1, RIOK3, SPATS2L, FMNL1, PRDX6, NES, CH507-9B2.2, C1orf216, ST8SIA2, GRAMD2B, ANKS1A, ASH2LP1, ZBTB7C, EGLN3, CHRNG, SEMA4C, LMO7, PBXIP1, ADGRG1, FERMT3, RTN4, CST6, IL34, KIF5B,
COL5A3, C1QL4, HSPB2, COMMD5, BCL2L11, MICAL1, TUBB6, IGFBPL1, TMT1B, ENO1P2, GPC2, LANCL2, SIRT2, UCP2, PRUNE2, SERINC2, P2RX6, NCAM1, CDV3, PLXNA1, ELAVL2, TNFRSF25, CHST3, HSPB2-C11orf52, ALDH1B1,
HTR3E, ADPRH, NCKAP5L, CLIC4, TMEM169, FLVCR2, MAP1A, SERPINB12, SORT1, CAV3, CHRM4, CMKLR1, SYTL2, DAG1, MAL, IL6RP1, FOXO6, CCM2, KCNQ4, DBH, STYK1, AIRE, UBL3, HOXC6, PGBD5,
PCBP4, CLSTN2, ADAMTS7P3, HSPB3, HOXC8, CHIT1, KPRP, CHST15, LDLRAD3, CH507-42P11.8, MSI2, IGSF23, PXN, BCKDK, FAM178B, SHD, MAMDC2, PMEPA1, ALPL, NRXN2, SLC29A1, RP11-386I14.3, NOTCH3, PLAU, USP17L1,
ADGRG5, WDR5, AC006130.4, GNAT1, NTM, LRRN1, RAB11FIP3, L1CAM, MYCL, PPME1, SIK1, STX4, C10orf55, ASB5, VDR, OLFML2A, KREMEN2, COPS7A, PKNOX2, CH507-9B2.1, OLFML2B, RSPH1, ANKRD10, EXOG, CPSF4,
PLEKHG7, SBDS, PPP2R3B, DLX3, CYB5R1, SLC6A6, GRHPR, TNK2, PUF60, FPGS, PALLD, COX11, ADAMTS7, VPS37B, PDE2A, EFHD1, KLHDC2, IFITM10, DEPDC7, S100A4, RNF220, AHRR, GDPD5, AGPAT5, SERPINA11,
TPM2, CASS4, AFAP1L1, FTSJ1, RGMB, PEX10, PACS2, RP1-302G2.5, ADGRE5, TESK1, TNNI1, MYOD1, TSPAN3, RPTN, RAD23B, RTL10, SPACA3, KLF13, SARS2, CDKN1C, SGTA, PORCN, FCHSD2, DTX4, PPIAL4C,
HOXC5, R3HCC1, FTLP15, WWTR1, FDFT1, TRIM8, VAC14, RASGRF1, IGLVI-63, IL32, PRR5, HTRA3, RTF2, GNAZ, IGKV1D-22, FNDC5, MOB1B, HOXC11, HOMER3, RP11-295K3.1, ASB1, SNX21, TNFSF4, ZFAND6, PPM1F

Transcription factor: CXXC5 (CXXC finger protein 5)
